LILRB4
Homo sapiens, Enrichr library BioPlex 2017

Set type: proteins that physically interact with the named protein or belong to its complex
Resource: http://bioplex.hms.harvard.edu/

Genes (13):
ARMC8 ATP2B2 ATP2B3 ATP2B4 C10orf88 CD276 CD47 GID4 GID8 LILRB2 LOC100507680 MKLN1 PTPRD
